Organism: Homo sapiens
Source: DIANA-TarBase v9

Targets supported by Chimeric fragments (1):
- CITED2 (Cbp/p300 interacting transactivator with ED-rich tail 2)

Targets supported by HITS-CLIP (68):
- BAZ2A (bromodomain adjacent to zinc finger domain 2A)
- GUCY1A1 (guanylate cyclase 1 soluble subunit alpha 1)
- ENSG00000260537
- DHX30 (DExH-box helicase 30)
- WARS1 (tryptophanyl-tRNA synthetase 1)
- HTT (huntingtin)
- CADPS (calcium dependent secretion activator)
- DEPTOR (DEP domain containing MTOR interacting protein)
- PHLPP1 (PH domain and leucine rich repeat protein phosphatase 1)
- STK10 (serine/threonine kinase 10)
- IPO8 (importin 8)
- CERS6 (ceramide synthase 6)
- USP27X (ubiquitin specific peptidase 27 X-linked)
- ATG5 (autophagy related 5)
- DCUN1D2 (defective in cullin neddylation 1 domain containing 2)
- ZRANB2 (zinc finger RANBP2-type containing 2)
- FMR1 (fragile X messenger ribonucleoprotein 1)
- RNGTT (RNA guanylyltransferase and 5'-phosphatase)
- SMAD4 (SMAD family member 4)
- SLC75A1 (solute carrier family 75 member 1)
- STN1 (STN1 subunit of CST complex)
- MOB3B (MOB kinase activator 3B)
- CELSR2 (cadherin EGF LAG seven-pass G-type receptor 2)
- UBE4A (ubiquitination factor E4A)
- RYR2 (ryanodine receptor 2)
- KIAA1549 (KIAA1549)
- CCT4 (chaperonin containing TCP1 subunit 4)
- PLD3 (phospholipase D family member 3)
- KIF13A (kinesin family member 13A)
- DDX19A (DEAD-box helicase 19A)
- CAPN7 (calpain 7)
- PTPRA (protein tyrosine phosphatase receptor type A)
- DDB1 (damage specific DNA binding protein 1)
- RAB10 (RAB10, member RAS oncogene family)
- HECTD4 (HECT domain E3 ubiquitin protein ligase 4)
- TAFA1 (TAFA chemokine like family member 1)
- HERC3 (HECT and RLD domain containing E3 ubiquitin protein ligase 3)
- SIN3B (SIN3 transcription regulator family member B)
- STMN2 (stathmin 2)
- CC2D1B (coiled-coil and C2 domain containing 1B)
- RTL5 (retrotransposon Gag like 5)
- UBAP2 (ubiquitin associated protein 2)
- GFM1 (G elongation factor mitochondrial 1)
- AHCYL1 (adenosylhomocysteinase like 1)
- KIAA0232 (KIAA0232)
- DOCK4 (dedicator of cytokinesis 4)
- PCMT1 (protein-L-isoaspartate (D-aspartate) O-methyltransferase)
- NDRG3 (NDRG family member 3)
- CHD6 (chromodomain helicase DNA binding protein 6)
- FBXL17 (F-box and leucine rich repeat protein 17)
- DNTTIP1 (deoxynucleotidyltransferase terminal interacting protein 1)
- PELO (pelota mRNA surveillance and ribosome rescue factor)
- TMEM132A (transmembrane protein 132A)
- LONRF1 (LON peptidase N-terminal domain and ring finger 1)
- RNF157 (ring finger protein 157)
- ZBTB6 (zinc finger and BTB domain containing 6)
- DDX1 (DEAD-box helicase 1)
- PTP4A2 (protein tyrosine phosphatase 4A2)
- FIP1L1 (factor interacting with PAPOLA and CPSF1)
- AFDN (afadin, adherens junction formation factor)
- BLTP1 (bridge-like lipid transfer protein family member 1)
- MARCHF6 (membrane associated ring-CH-type finger 6)
- PCDH7 (protocadherin 7)
- SLITRK1 (SLIT and NTRK like family member 1)
- C8orf34 (chromosome 8 open reading frame 34)
- MYCBP2 (MYC binding protein 2)
- TM2D3 (TM2 domain containing 3)
- WNK1 (WNK lysine deficient protein kinase 1)

Targets supported by PAR-CLIP (30):
- ARL5B (ARF like GTPase 5B)
- ATXN1 (ataxin 1)
- CAPN2 (calpain 2)
- CSNK1A1 (casein kinase 1 alpha 1)
- CTC1 (CST telomere replication complex component 1)
- FBXO28 (F-box protein 28)
- IFI27L2 (interferon alpha inducible protein 27 like 2)
- IGF1R (insulin like growth factor 1 receptor)
- ITM2C (integral membrane protein 2C)
- KIF2A (kinesin family member 2A)
- LMNB1 (lamin B1)
- LUC7L2 (LUC7 like 2, pre-mRNA splicing factor)
- MAT2B (methionine adenosyltransferase 2 non-catalytic beta subunit)
- MRPS35 (mitochondrial ribosomal protein S35)
- NTNG1 (netrin G1)
- NUFIP2 (nuclear FMR1 interacting protein 2)
- POTEE (POTE ankyrin domain family member E)
- PSMD3 (proteasome 26S subunit, non-ATPase 3)
- SAR1A (secretion associated Ras related GTPase 1A)
- SPIN1 (spindlin 1)
- SRSF6 (serine and arginine rich splicing factor 6)
- STMN1 (stathmin 1)
- STRN4 (striatin 4)
- SUN2 (Sad1 and UNC84 domain containing 2)
- TRIM29 (tripartite motif containing 29)
- UBXN4 (UBX domain protein 4)
- ZEB2 (zinc finger E-box binding homeobox 2)
- ZIC2 (Zic family zinc finger 2)
- ZNF460 (zinc finger protein 460)
- ZNF703 (zinc finger protein 703)

microRNA: hsa-miR-1286
